Organism: Danio rerio
Source: Alliance of Genome Resources disease annotations
Evidence codes: IEA electronic annotation

Associated genes (2):
- clcn5a (Cl-/H+ antiporter 5a): implicated via orthology, IEA based on CLCN5 (Hsa)
- clcn5b (Cl-/H+ antiporter 5b): implicated via orthology, IEA based on CLCN5 (Hsa)

Disease: X-linked recessive hypophosphatemic rickets
A rickets that has material basis in mutation in the CLCN5 gene on chromosome Xp11.22.
Identifier: DOID:0080353
Parent terms: is a X-linked recessive disease; is a Familial Hypophosphatemic Rickets
